positive regulation of gene expression via chromosomal CpG island demethylation
Xenopus laevis, Gene Ontology annotations

An epigenetic gene regulation mechanism that positively regulates gene expression by demethylation of cytosine residues in chromosomal CpG islands. CpG islands are genomic regions that contain a high frequency of the CG dinucleotide and are often associated with the transcription start site of genes.

Identifier: GO:0044029
Synonyms: DNA hypomethylation of CpG island; hypomethylation of CpG island; positive regulation of gene expression via chromosomal CpG dinucleotide demethylation
Parent terms: is a transcription initiation-coupled chromatin remodeling
Aspect: biological process
Evidence codes: IGI genetic interaction

Genes annotated directly (2):
- tet3.L (tet methylcytosine dioxygenase 3 L homeolog): acts upstream of or within, IGI with tet3.S PMID:23217707
- tet3.S (tet methylcytosine dioxygenase 3 S homeolog): acts upstream of or within, IGI with UniProtKB:K9JHZ4 PMID:23217707
